Gene set: 17640171-Table3
Species: Homo sapiens
Database: Harmonizome dataset GeneSigDB Published Gene Signatures
Study: PMID:17640171
Link: http://genesigdb.org/genesigdb/signaturedetail.jsp?signatureId=17640171-Table3
Set type: PubMedID
Association: gene-PubMedID associations by PubMedID of publication reporting gene signature
Measurement: association by data aggregation

Genes (7):
- MMP7 (matrix metallopeptidase 7)
- MMP2 (matrix metallopeptidase 2)
- TFPI2 (tissue factor pathway inhibitor 2)
- ATF3 (activating transcription factor 3)
- DNMT1 (DNA methyltransferase 1)
- CXCL12 (C-X-C motif chemokine ligand 12)
- ADI1 (acireductone dioxygenase 1)
